Organism: Homo sapiens
Source: GenCC gene-disease validity submissions

Genes (1):
- ACKR3 (atypical chemokine receptor 3): limited (unknown, Labcorp Genetics (formerly Invitae)) PMID:31211835; moderate (autosomal recessive, PanelApp Australia) PMID:3121183

Disease: oculomotor-abducens synkinesis
Identifier: MONDO:0030976
